Disease: Luo-Agrawal neurodevelopmental syndrome
Species: Homo sapiens
Database: Rat Genome Database disease ontology annotations
Description: A syndrome characterized by neurodevelopmental delay, hypotonia, dysmorphic features, and growth restriction with or without structural brain abnormalities that has material basis in homozygous mutation in the WSB2 gene on chromosome 12q24.
Identifier: DOID:0070700
Synonyms: WSB2-RELATED DISORDER
Parent terms: is a autosomal recessive disease; is a syndrome
Evidence codes: IAGP association of genotype and phenotype

Genes annotated directly (1):
- WSB2 (WD repeat and SOCS box containing 2): IAGP from ClinVar; IAGP from OMIM
